Organism: Drosophila melanogaster
Source: Alliance of Genome Resources curated wild-type expression

Genes expressed here (15):
- Ih (I[[h]] channel): (adult stage, in situ reporter) PMID:22314484
- VGlut (Vesicular glutamate transporter): (adult stage, in situ reporter) PMID:18302156
- Eaat2 (Excitatory amino acid transporter 2): (adult stage, in situ reporter) PMID:21484805
- Tk (Tachykinin): (adult stage, immunohistochemistry) PMID:19625621
- nan (nanchung): (adult stage, in situ reporter) PMID:20139975
- kra (krasavietz): (adult stage, in situ reporter) PMID:21414896; (adult stage, in situ reporter) PMID:20139975; 2 more
- ey (eyeless): (adult stage, in situ reporter) PMID:20139975
- CG2162 (uncharacterized protein): (adult stage, in situ reporter) PMID:20139975
- Clk (Clock): (adult stage, in situ reporter) PMID:19755581
- mGluR (metabotropic Glutamate Receptor): (adult stage, immunohistochemistry) PMID:11536189
- ChAT (Choline acetyltransferase): (adult stage, immunohistochemistry) PMID:20139975
- Sxl (Sex lethal): (adult stage, in situ reporter) PMID:19055770; (adult stage, in situ reporter) PMID:21414896
- Gad1 (Glutamic acid decarboxylase 1): (adult stage, immunohistochemistry) PMID:20139975
- Lcch3 (Ligand-gated chloride channel homolog 3): (adult stage, in situ reporter) PMID:20139975
- D (Dichaete): (adult stage, immunohistochemistry) PMID:22648855

Further genes annotated to more specific terms (3):
- me31B (maternal expression at 31B)
- Hel89B (Helicase 89B)
- Ntan1 (N-terminal amidohydrolase 1)

Structure: adult antennal lobe local neuron
A local interneuron that has its terminals mostly restricted to the adult antennal lobe. Some of these arise from larval local interneurons that are remodeled; others may emerge either before or after sensory and projection neurons establish synaptic specificity in the antennal lobe (Liou et al., 2018). Higher local neuron density tends to be found in glomeruli innervated by ORNs of basiconic sensilla on the antenna or the palp or of coeloconic sensilla and lower density is found in glomeruli innervated by ORNs of trichoid sensilla (Grabe et al., 2016). There are approximately 200 of these cells per hemisphere, nearly half of which are bilateral (Chou et al., 2010; Schlegel et al., 2021).
Identifier: FBbt:00007390
Synonyms: ALLN; LI; local interneuron of adult antennal lobe
Parent terms: is a antennal lobe local neuron; is a adult central brain intrinsic neuron; part of adult brain
Child terms with annotated genes: adult local interneuron of the ventral ALv2 neuroblast (1); adult local interneuron of the lateral ALl1 neuroblast (1); GABAergic local interneuron of the adult antennal lobe (7); cholinergic local interneuron of the adult antennal lobe (3); glutamatergic local interneuron of the adult antennal lobe (3); bilateral local interneuron of the adult antennal lobe (3)
